SNU1196
Homo sapiens, Harmonizome dataset CCLE Cell Line Gene Expression Profiles

cell line derived from biliary_tract (Cancer Cell Line Encyclopedia)

Set type: cell line
Association: gene-cell line associations by differential expression of gene across cell lines
Measurement: gene expression by microarray

High expression (277):
INTS14, TBCC, AAGAB, ZWILCH, RRP36, TRMT61A, PPP2R5D, CNPY3, TOMM6, KRAS, VDAC3, GOSR1, MRPS10, PRDM16, C6orf132, SLC20A2, KLHL18, BICRAL, AP3M2, YARS1, VWA1, SCAF1, ARF6, AURKAIP1, BYSL,
MEA1, FRS3, MED20, INTS11, TAF8, FOXP4, KLK6, MRPS35, LOC100130992, DNAI7, KCNJ1, PEX39, POMK, SAPCD2, ITPK1, KAT6A, HACD3, H1-0, FNTA, UBR2, CLN6, SMIM19, NT5DC4, RRS1, GUCA1B,
CCND3, DVL1, CUL7, EIF1AD, DOLPP1, OSR1, MRPL49, UBQLN1, MED21, FOXQ1, PRPF4, MTHFD1, ETFRF1, AQP5, MRPL2, YY1, BCAR4, SPOUT1, TLX1, SFMBT1, FGFR1OP2, NGDN, ATAD3B, ATG2A, TREML1,
SNRNP200, NEK4, CDCA5, ZBTB26, RAB11A, RDH12, ZNF497, TRERF1, PITRM1, LOC148413, ZDHHC6, TPD52L2, DRC2, BCL2L2, IPO4, MED6, TRMO, BCL2L1, TSTD2, ZNF367, COQ6, CCNK, TIPIN, PHC2, EEF1D,
MED18, LINC01547, FOXJ1, ZFP41, ROCK2, AZIN1, SGPL1, CFAP276, GLRX5, B3GALT5-AS1, NLRP13, CIMIP4, RRP9, KCNB2, KCNC3, LOC100131347, PEX6, ANKS6, SNAPC5, AREL1, TPX2, GRM5, GPR55, WNT11, S100A5,
DDX18, KLK7, NIPAL4, NOLC1, BMP4, MRGBP, TP53, TNS4, INF2, KLK5, FBXL19-AS1, NHSL3, ZBTB8A, TTPAL, PLCD3, S100A11, SSU72, RPL4, POLE3, OR10H2, ZNF830, ALYREF, MYEOV, PLAAT5, PDRG1,
NCR2, BMAL2, KLLN, RPP14, NET1, FAM222B, IARS1, C1orf159, LCN1, WIPF2, EED, SLC2A8, MMP21, ZSCAN20, CCDC85C, NELFB, NDOR1, GNB1, FIBCD1, TNK2, AOPEP, CPTP, PTGES2, WDR74, CFAP126,
SELENOI, MRPL20, AXL, RRN3, PMEPA1, TRAF2, C19orf48P, PPA1, UBE2J2, KLHDC3, RUVBL2, ATAD3A, HOXB-AS3, PTPN1, NT5DC3, MT1M, BAG5, NOTUM, POLB, ITGB4, CDC6, MDFI, TMEM52, HDAC4, ZDHHC3,
HEPACAM, NTSR2, FAM120A, GOT1, TOR1A, PEX10, TEDC1, LIN52, ENTR1, SP2, TRUB2, LSAMP-AS1, IL17RD, THAP1, UTP6, ARHGAP23, CLIP4, CDC42BPB, ARHGEF16, XRRA1, RORA, HRH2, RXFP2, TMEM126B, TEF,
SLMAP, HAP1, AGAP1, DMAC2L, MSX2, TNFRSF18, ZEB1-AS1, NCBP1, FUBP3, MYRF-AS1, SLC25A25, STK35, C15orf62, MAP2K1, LMTK3, HSD17B1, SLC34A3, FOSL1, SLC1A5, RRP12, ZNF410, ME3, LINC02875, ARHGAP39, CREBZF,
NAA35, KCNJ14, CAMSAP1, VILL, MCM4, KLF4, DNAAF6, SFT2D3, OSBPL3, SDR42E1, NOC2L, BSPRY, TMEM135, LOC100272217, MAK16, DRD5, ZBTB46, MED29, TMEM203, XPO5, TSN, BCL2L10, MROH1, GMEB2, SPTAN1,
CDC42BPA, ANP32A

Low expression (164):
TNPO1, LOC151174, SNORA25, CWC15, FOXL2, DHRS7B, ANKRD49, AASDHPPT, MTCH2, RBM10, KBTBD3, CUL5, TBC1D7, THYN1, LRRC7, CEP295, CCDC90B, TIGD7, CRYZL1, PRMT7, ARPC5, SEC62, ZNF391, GABARAPL2, KYAT3,
C11orf58, DCUN1D5, ALKBH7, LOC100506498, CWF19L2, LOC653739, EPS15L1, VAMP4, TCERG1L, MRPS21, INTS4, COL20A1, MIA3, ARV1, IFT81, RORB, CSAD, BEX3, KCNA7, NIPSNAP3A, CEP41, SREK1IP1, NDUFC2, DMAP1, RSF1,
PPP2R1B, VKORC1, TIMM13, RPL32P3, NDUFA13, SCP2, ASAH1, ING4, COG6, SACS, PGRMC2, EMSY, DCTN2, ALKBH8, MED17, TMEM167A, FAR1, MIB1, GCDH, RBL2, RUNDC3B, RPS27L, MATR3, A1BG-AS1, GTF2H5,
BET1, MRI1, ESCO1, SLITRK1, HIBCH, TTC17, DYNC2LI1, CMAS, SLC36A4, GIT2, OSGEPL1, PIGN, PRKACB, VPS29, SAMTOR, ZC3HAV1L, TAF1D, SLC11A2, MPND, SGSM3, NPAT, ZNF480, MCOLN1, NDUFB10, ALG8,
MITD1, EIF4G3, TIPRL, GLA, CALR, ZNF264, LOC100505782, B3GAT3, PPIP5K2, FAM8A1, ZNF257, USP35, QTRT1, SSR1, BEND4, RPAP3, MRE11, LIPI, SLC17A3, FASTKD3, ZNF75A, CDK5, ZNF304, LACTB, SNX4,
CRADD, MPC2, MRPS14, PANX1, TP53BP1, SEC24D, SIN3B, RSRP1, FKBP14, OCEL1, CRYZ, EPB41L2, OTULIN, RWDD2A, GTF2B, PHYKPL, EEA1, HEATR5B, RERG, PRNT, GLMN, APBA3, RSPO2, GM2A, BCKDHB,
FIG4, FAM174C, FNBP1, FAM219A, TMEM234, ANKRD52, SEC24A, BPTF, CNPY4, NDUFS7, ALG9, CLNS1A, BTBD8, TMEM161A
